# nuclear export signal receptor activity

Organism: Bos taurus
Source: Gene Ontology annotations
Aspect: molecular function
Evidence codes: IBA biological aspect of ancestor; IEA electronic annotation

Combining with a nuclear export signal (NES) on a cargo to be transported, to mediate transport of a the cargo through the nuclear pore, from the nuclear lumen to the cytoplasm. The cargo can be either a RNA or a protein.

Genes annotated directly (4):
- RANBP17 (RAN binding protein 17): enables, IEA; IBA
- IPO13 (importin 13): enables, IBA
- CSE1L (chromosome segregation 1 like): enables, IBA
- XPO1 (exportin 1): enables, IEA; IBA

Genes annotated directly: enables, IEA (5):
- NUP214 (nucleoporin 214)
- XPO4 (exportin 4)
- XPO5 (exportin 5)
- XPO6 (exportin 6)
- XPO7 (exportin 7)

Identifier: GO:0005049
Synonyms: NES receptor
Parent terms: is a nucleocytoplasmic carrier activity
